Organism: Mus musculus
Source: MSigDB 2026.2.Mm, GO biological process

Members (21):
Agt Agtr1a Agtr2 Bmp6 C1qtnf1 Crh Crhr1 Cry1 Cry2 Dab2 Ecrg4 Gal Galr1 Ghrl Kcnk9 Nrg1 Pomc Ptpn11 Ren1 Tac1 Tspo

Gene set: GOBP_REGULATION_OF_CORTICOSTEROID_HORMONE_SECRETION
regulation of corticosteroid hormone secretion
Exact source: GO:2000846
